GO term: autophagy
Species: Schizosaccharomyces pombe
Database: Gene Ontology annotations
Description: The cellular catabolic process in which cells digest cellular materials, such as organelles and other macromolecular constituents, or non-self materials such as intracellular pathogens. Autophagy serves to provide essential nutrients under conditions of cellular stress; or can remodel intracellular structures during cell differentiation.
Identifier: GO:0006914
Parent terms: is a catabolic process; is a process utilizing autophagic mechanism
Child terms with annotated genes: autophagy of mitochondrion (26); macroautophagy (67); microautophagy (16); autophagy of peroxisome (8); protein targeting to vacuole involved in autophagy (1)
Aspect: biological process
Evidence codes: IEA electronic annotation; IMP mutant phenotype; ISO sequence orthology

Genes annotated directly (5):
- aut12 (autophagy associated protein Aut12): involved in, ISO
- hva22 (ER membrane organization protein, HVA22/TB2/DP1 family protein): involved in, IMP PMID:37191320
- irs4 (ENTH/VHS domain protein): involved in, ISO
- isp6 (vacuolar serine protease Isp6): involved in, IMP PMID:16550352; IMP (happens during cellular response to nitrogen starvation) PMID:17295836
- lvs1 (beige protein 1): involved in, ISO

Genes annotated directly: involved in, IEA (12):
atg101, atg11, atg12, atg13, atg14, atg17, atg2, atg3, atg5, atg6, atg9, pik3

Further genes annotated to more specific terms (54):
atg1, atg10, atg15, atg16, atg1801, atg1802, atg1803, atg20, atg24, atg2402, atg38, atg4, atg43, atg44, atg7, atg8, bet3, bet5, cdc48, ctl1, emc6, epr1, fsc1, fun14, lub1,
nbr1, osh2, osh3, osh6, phb1, phb2, rpl1201, rpl1202, ryh1, scs2, scs22, sec231, SPOM_SPAC1805.10, trs20, trs23, trs31, trs33, trs8501, trs8502, vac8, vam6, vps1301, vps1302, vps15, vps38,
vps41, vti1, ykt6, ypt1
